# membrane raft localization

Organism: Sus scrofa
Source: Gene Ontology annotations
Aspect: biological process
Evidence codes: IEA electronic annotation

Any process in which membrane rafts are transported to, or maintained in, a specific location. Membrane rafts are small (10-200 nm), heterogeneous, highly dynamic, sterol- and sphingolipid-enriched membrane domains that compartmentalize cellular processes.

Genes annotated directly (1):
- RALA (RAS like proto-oncogene A): involved in, IEA

Further genes annotated to more specific terms (2):
- PTPRC (protein tyrosine phosphatase receptor type C)
- NAXE (NAD(P)HX epimerase)

Identifier: GO:0051665
Synonyms: establishment and maintenance of membrane raft localization; lipid raft localization; membrane raft localisation
Parent terms: is a localization within membrane
Child terms with annotated genes: membrane raft distribution (2); plasma membrane raft localization (1)
